Organism: Homo sapiens
Source: Harmonizome dataset CTD Gene-Chemical Interactions
Set type: chemical
Association: gene-chemical associations by manual literature curation
Measurement: association by literature curation

Genes (15):
- ABCB1 (ATP binding cassette subfamily B member 1)
- KCNH2 (potassium voltage-gated channel subfamily H member 2)
- ALOX5 (arachidonate 5-lipoxygenase)
- RPS6 (ribosomal protein S6)
- ABCC1 (ATP binding cassette subfamily C member 1 (ABCC1 blood group))
- CASP8 (caspase 8)
- ABCC2 (ATP binding cassette subfamily C member 2)
- ABCB11 (ATP binding cassette subfamily B member 11)
- CASP7 (caspase 7)
- CYP2D6 (cytochrome P450 family 2 subfamily D member 6 (gene/pseudogene))
- CASP9 (caspase 9)
- CASP3 (caspase 3)
- HRH1 (histamine receptor H1)
- CYP3A4 (cytochrome P450 family 3 subfamily A member 4)
- CYP2C8 (cytochrome P450 family 2 subfamily C member 8)

Set: Loratadine
Link: http://ctdbase.org/detail.go?type=chem&acc=D017336
